microRNA set: Cellular response to hypoxia
Species: Homo sapiens
Database: miEAA, miRPathDB Reactome mature

microRNAs (21):
hsa-miR-100-5p, hsa-miR-130a-3p, hsa-miR-130b-3p, hsa-miR-186-5p, hsa-miR-200b-3p, hsa-miR-200c-3p, hsa-miR-200c-5p, hsa-miR-301a-3p, hsa-miR-301b-3p, hsa-miR-324-5p, hsa-miR-331-3p, hsa-miR-3666, hsa-miR-3668, hsa-miR-429, hsa-miR-4295, hsa-miR-454-3p, hsa-miR-493-3p, hsa-miR-574-3p, hsa-miR-615-3p, hsa-miR-653-5p, hsa-miR-92a-3p
